Disease: monogenic diabetes
Species: Homo sapiens
Database: GenCC gene-disease validity submissions
Identifier: MONDO:0015967

Genes (12):
- ABCC8 (ATP binding cassette subfamily C member 8): definitive (semidominant, ClinGen) PMID:9488482 PMID:10734066; definitive (semidominant, Natera)
- GCK (glucokinase): definitive (semidominant, ClinGen) PMID:1354782 PMID:1545870
- HNF1A (HNF1 homeobox A): definitive (autosomal dominant, ClinGen) PMID:8945470 PMID:9166684; strong (autosomal dominant, PanelApp Australia) PMID:9097962 PMID:9112026
- HNF4A (hepatocyte nuclear factor 4 alpha): definitive (autosomal dominant, ClinGen) PMID:8622695 PMID:8945471
- INS (insulin): definitive (autosomal recessive, ClinGen) PMID:20133622 PMID:23245869; definitive (autosomal dominant, ClinGen) PMID:3891469 PMID:9144203
- KCNJ11 (potassium inwardly rectifying channel subfamily J member 11): definitive (autosomal dominant, ClinGen) PMID:7502040 PMID:10761930; definitive (autosomal dominant, Natera)
- NEUROD1 (neuronal differentiation 1): moderate (autosomal recessive, ClinGen) PMID:7774807 PMID:9308961; moderate (autosomal dominant, ClinGen) PMID:7774807 PMID:9308961
- NKX2-2 (NK2 homeobox 2): strong (autosomal recessive, PanelApp Australia) PMID:9584121 PMID:24411943
- PAX4 (paired box 4): limited (autosomal dominant, PanelApp Australia) PMID:14561778 PMID:17426099
- PDX1 (pancreatic and duodenal homeobox 1): moderate (autosomal dominant, ClinGen) PMID:9326926 PMID:9637677
- RFX6 (regulatory factor X6): definitive (autosomal dominant, ClinGen) PMID:25497096 PMID:27185633
- SIRT1 (sirtuin 1): limited (autosomal dominant, ClinGen) PMID:23473037

Shown not to apply (4):
- APPL1 (adaptor protein, phosphotyrosine interacting with PH domain and leucine zipper 1): refuted evidence (autosomal dominant, ClinGen) PMID:23793716 PMID:26073777
- BLK (BLK proto-oncogene, Src family tyrosine kinase): refuted evidence (autosomal dominant, ClinGen) PMID:19667185 PMID:23224494
- KLF11 (KLF transcription factor 11): refuted evidence (autosomal dominant, ClinGen) PMID:12540637 PMID:15774581
- PAX4 : refuted evidence (autosomal dominant, ClinGen) PMID:10891400 PMID:17426099
